Relations of Homo sapiens SP140 in curated interaction databases, through Pathway Commons

SP140 interacts with ERP29 (IntAct/BioGRID) [PMID 30021884]; H1-2 (IntAct/BioGRID) [PMID 30021884]; H1-5 (IntAct/BioGRID) [PMID 30021884]; HNRNPM (BioGRID) [PMID 31753913]; NFE2L2 (IntAct/BioGRID) [PMID 32911434]; PIN1 (IntAct) [PMID 24267382]; SIRT2 (HPRD) [PMID 12887892]; TF (BioGRID) [PMID 31753913]; TUBB6 (BioGRID) [PMID 31753913]; ZMYND11 (IntAct) [PMID 35044719].